Arterial Injury
Mus musculus, Rat Genome Database disease ontology annotations

Damage to an artery caused by blunt force, penetrating trauma, or iatrogenic manipulation.

Identifier: DOID:9002056
Synonyms: arterial injuries; artery injuries; artery injury
Parent terms: is a vascular disease
Child terms with annotated genes: Carotid Artery Injuries (72); Aortic Injuries (2)
Evidence codes: IMP mutant phenotype; ISO sequence orthology

Genes annotated directly (5):
- Ccr5 (C-C motif chemokine receptor 5): ISO PMID:22292067
- Map3k5 (mitogen-activated protein kinase kinase kinase 5): IMP PMID:14638553
- Mmp9 (matrix metallopeptidase 9): treatment, ISO PMID:22552115
- Pdcd4 (programmed cell death 4): ISO PMID:20357187
- Rapgef3 (Rap guanine nucleotide exchange factor (GEF) 3): ISO PMID:18689492

Further genes annotated to more specific terms (72):
Acta2, Acvr1, Ager, Agtr1a, Alox12, Carmn, Cbl, Ccl2, Ccn2, Ccna2, Cflar, Csf1r, Csf3, Dusp1, Foxo3, Gc, Gp6, H19, Hdac4, Hey1, Hey2, Heyl, Hp, Icam1, Igf1,
Igf1r, Il18, Il1rn, Itgav, Itgb3, Jag1, Klf4, Mir126b, Mir145a, Mir223, Mmp2, Mmp3, Myc, Myh9, Nono, Nos3, Notch1, Notch2, Notch3, Parp1, Pcmt1, Pcna, Pcsk5, Pdgfd, Plat,
Postn, Pparg, Ppargc1a, Ptgis, Ptpn1, Ptpn11, Rangap1, Robo1, Scgb1a1, Serpine1, Serpinf1, Slit2, Smad3, Sp1, Spon2, Tagln, Tfpi2, Tgfb1, Tgfb3, Tgfbr1, Tgfbr2, Vwf
